# Fc receptor signaling pathway

Organism: Homo sapiens
Source: Harmonizome dataset GO Biological Process Annotations 2023
Set type: biological process
Association: gene-biological process associations from curated gene annotations
Measurement: association by literature curation

A series of molecular signals initiated by the binding of the Fc portion of an immunoglobulin to an Fc receptor on the surface of a signal-receiving cell, and ending with regulation of a downstream cellular process, e.g. transcription. The Fc portion of an immunoglobulin is its C-terminal constant region. (Gene Ontology, GO_0038093)

Genes (27):
BTK CD247 FCER1G FCGR3A FER IKBKB KIT LCK LILRA4 LYN MAP2K4 MAP2K7 MAP3K1 MAP3K7 MAPK10 MAPK8 MAPK9 PIGR PLCG1 PLCG2 PRKCQ SOS1 SYK TRAF6 VAV1
VAV2 VAV3

Link: http://amigo.geneontology.org/amigo/term/GO_0038093
